Organism: Homo sapiens
Source: ChIP-Atlas target genes
Method: ChIP-seq peaks within 1 kb of the transcription start site, averaged over public experiments; at most 1,000 genes are listed

Genes ranked by mean peak score (192):
HEXIM1, HSP90AA1, UBB, TRAF7, COL1A1, IER3, CYCS, TUBB4B, TUBA1C, HSP90AB1, DDX3X, SRSF7, PMAIP1, ADAMTS1, EIF4A2, SDC4, RPLP0, CALM2, SLC1A5, LGALS1, SRSF2, MFSD11, H4C11, TMSB4X, H2AZ1,
RCC1, GAPDH, TUBA1B, CALM1, JUN, ZNFX1, TUFT1, RPS2, H4C12, ZFP36, WDR74, NXF1, ZBTB4, POLR2A, IER5, NFKBIZ, RPLP1, H4C15, H4C14, CCN2, UBC, VEGFA, ID2, MCL1, GADD45A,
EMP1, INTS6, TMSB10, NUFIP2, DYNC1H1, TPI1, RPL12, LRSAM1, HEATR5A, DUSP1, FUS, ACTB, JUNB, FAM53C, CDC25C, H2BC12, H2AC12, CSKMT, C11orf98, ARL6IP1, RPL3, CFL1, TUBB3, RSRP1, PRDX1,
CEMIP2, BRD2, ID1, UBE2S, RABGGTB, BTG1, RHOB, LMNA, DDIT3, NABP1, H4C3, AFF1, TAF7L, MTRNR2L8, ARL15, ADM, NPM1, SPTAN1, CRISPLD2, VAMP1, UAP1, BTG2, SLIT2, PABPC1, PKM,
ARL4D, TOB1, RPSA, POLR3D, PHLDA2, HNRNPH1, PPIA, SRSF3, CITED2, H4C16, H3-3B, ATF3, H3C7, H2BC9, RPS12, HSPA8, GTF2B, FTL, TUBA1A, TPM2, DDX5, H4C5, SLC2A3, MYL6, THBS1,
PLAG1, CHCHD7, H1-4, SLC20A1, MAT2A, SLC39A10, SLC38A2, RCN2, PLK2, HSPA1B, SLC16A1, MATCAP2, ANLN, TOB2, TWIST1, VASN, TAF4, MTRNR2L2, HNRNPAB, EEF1A1, CD44, WSB1, SPTSSA, POLDIP3, MRPS18B,
CEBPB, CCN1, ID4, H2AC19, H2AC18, H2BC10, CIRBP, SETD5, RPS20, RND3, RBBP5, H3C1, EEF2, PPP1R15B, IL11, RRM2, S100A13, S100A1, H2BC21, H2AC20, RBMX, PAXBP1, ZCWPW1, MEPCE, H3C3,
H3C2, RPS27, PPP1R15A, H4C8, GADD45B, SDCBP, SRSF6, PIK3R3, SLFN11, RBM8A, USP1, LOXL2, FTH1, CKS2, NDUFS2, ADAMTS4, SHTN1

Factor: PSMB5 (proteasome 20S subunit beta 5)
